microRNA set: glioma downregulated
Species: Homo sapiens
Database: miEAA, Published Diseases mature

microRNAs (126):
- hsa-miR-200a-3p
- hsa-miR-149-3p
- hsa-miR-33a-5p
- hsa-miR-582-3p
- hsa-miR-10b-3p
- hsa-miR-489-3p
- hsa-miR-1305
- hsa-miR-938
- hsa-miR-30d-3p
- hsa-miR-892a
- hsa-miR-338-3p
- hsa-miR-556-5p
- hsa-miR-542-3p
- hsa-miR-611
- hsa-miR-106b-5p
- hsa-miR-889-3p
- hsa-miR-527
- hsa-miR-376a-3p
- hsa-miR-1228-5p
- hsa-miR-137-3p
- hsa-miR-32-5p
- hsa-miR-92a-3p
- hsa-miR-380-5p
- hsa-miR-1205
- hsa-miR-516a-5p
- hsa-miR-509-3-5p
- hsa-miR-621
- hsa-miR-1271-5p
- hsa-miR-520a-5p
- hsa-miR-195-3p
- hsa-miR-192-3p
- hsa-miR-564
- hsa-miR-490-5p
- hsa-miR-518d-5p
- hsa-miR-221-5p
- hsa-miR-200b-5p
- hsa-miR-1252-5p
- hsa-miR-512-5p
- hsa-miR-1912-3p
- hsa-miR-1251-5p
- hsa-miR-600
- hsa-miR-31-5p
- hsa-miR-1268a
- hsa-miR-606
- hsa-miR-633
- hsa-miR-33b-5p
- hsa-miR-519a-5p
- hsa-miR-1179
- hsa-miR-200a-5p
- hsa-miR-34a-5p
- hsa-miR-1202
- hsa-miR-301b-3p
- hsa-miR-33a-3p
- hsa-miR-1266-5p
- hsa-miR-1915-3p
- hsa-miR-31-3p
- hsa-miR-513b-5p
- hsa-miR-519b-5p
- hsa-miR-515-5p
- hsa-miR-518e-5p
- hsa-miR-96-3p
- hsa-miR-1256
- hsa-miR-545-5p
- hsa-miR-367-3p
- hsa-miR-1272
- hsa-miR-298
- hsa-miR-518b
- hsa-miR-767-5p
- hsa-miR-330-3p
- hsa-miR-496
- hsa-miR-301a-3p
- hsa-miR-296-3p
- hsa-miR-1277-3p
- hsa-miR-380-3p
- hsa-miR-628-5p
- hsa-let-7i-3p
- hsa-miR-1207-5p
- hsa-miR-526b-5p
- hsa-miR-509-5p
- hsa-miR-518f-5p
- hsa-miR-568
- hsa-miR-377-3p
- hsa-miR-875-3p
- hsa-miR-524-5p
- hsa-miR-452-5p
- hsa-miR-517-5p
- hsa-miR-1913
- hsa-miR-1471
- hsa-miR-300
- hsa-miR-450b-5p
- hsa-miR-1234-3p
- hsa-miR-150-5p
- hsa-miR-646
- hsa-miR-619-3p
- hsa-miR-155-3p
- hsa-miR-212-3p
- hsa-miR-152-3p
- hsa-miR-569
- hsa-miR-922
- hsa-miR-302a-5p
- hsa-miR-559
- hsa-miR-891b
- hsa-miR-933
- hsa-miR-511-5p
- hsa-miR-498-5p
- hsa-miR-548b-3p
- hsa-miR-1283
- hsa-miR-20a-5p
- hsa-miR-934
- hsa-miR-548p
- hsa-miR-21-3p
- hsa-miR-1206
- hsa-miR-519a-3p
- hsa-miR-744-3p
- hsa-miR-1208
- hsa-miR-518a-5p
- hsa-miR-891a-5p
- hsa-miR-1231
- hsa-miR-20a-3p
- hsa-miR-615-5p
- hsa-miR-106a-3p
- hsa-miR-607
- hsa-miR-153-3p
- hsa-miR-1184
- hsa-miR-593-5p
- hsa-miR-199b-3p
